# TFAP2C (transcription factor AP-2 gamma) (part 5 of 9)

Organism: Homo sapiens
Source: GTRD 20.06
Method: at least one ChIP-seq meta-cluster of the factor in the promoter, -1000 to +100 bp from the transcription start site

Bound genes, continued:
PPIAP68, MAP3K10, C19orf67, TCAF1, ENSG00000105889, UBE2L5, CA1, ENSG00000133961, MCUR1, CELF6, ENSG00000252211, MRPL55, NMNAT1, LOC127814295, ENSG00000228350, NPDC1, ENSG00000264914, ENSG00000279536, TRBV5-1, PSAP, MOGAT1, MKI67, DLX5, PES1, AC137936.1,
FLJ30679, AC116025.2, ZNF582-DT, UBE2V1, IL17REL, AC022007.1, SLC25A44, CADM3, POU3F3, ZNF710, PACSIN1, RPL12P10, EXOSC7, ENSG00000249996, NCKAP5, CEP68, PPP4R3A, NHSL1, SDC3, TRAPPC11, ENSG00000282950, RPS15P4, ORAI1, ENSG00000230306, TMEM70,
C17orf114, ATP2B1, ANKRD62, ENSG00000223559, TICAM1, UXS1, PARAIL, ENSG00000246889, MYO1H, ZNF830, LGMN, AP001267.4, ZNF185, ZNF517, MIR4698, ENSG00000226314, ISCU, GRIN2D, PRR36, LMLN, AL451137.2, SPEG, DOK3, RPL5P24, SERPINB9,
FAXDC2, PCDH9, NPAS1, GPR75, MCF2L2, TMED9, RPE, GNAI2P2, OGDH, ENSG00000259529, FUBP1, MYADM, SELL, AL162497.1, IFNLR1, ADGRA1, SNAP25, IGSF1, TRAV10, TIGAR, ZNF514, TMEM123, LINC02175, ENSG00000250282, RPS12P9,
AC006116.9, ASCC1, STK40, TOP6BL, ID1, TSEN2, PUS3, AC074032.1, LINC02293, CRIP2, AF111167.1, LOC124900217, MTURN, WWP2, LINC01133, DEPDC1, ATP5MJ, MAP3K3, AC135782.3, FAM131A, AL354733.2, SIAH2, TASOR2, TPP2, MFSD12,
PRKAR2A-AS1, MIR7854, CIZ1, RAPGEF5, SLC2A1, ENSG00000269242, ENSG00000213212, AC005609.5, LARP7, AKAP8, LRRC57, USP42, SERPINI1, PIK3CD, SYT7, HBS1L, HIRA, SPATA33, LINC01271, PIGX, NCOR1, SELENOH, ENSG00000238123, TEFM, PTCH2,
AL121892.1, LGR4, UBE2S, TNFRSF10B-AS1, ENSG00000279035, ATP6V1F, LRRC28, RNF14, KIF23-AS1, AC079385.3, SSR1, RABEP2, ITGB6, TMEM131, FOXN4, SLN, TICRR, DHX57, VPS37B, Z97192.1, ZDHHC24, MIR4526, SDAD1P1, SGCE, ENSG00000236021,
GTF2F2, DPY30, CFAP206, ENSG00000230098, HERC5, TNS3, SMPD4P1, DOK4, YAP1, NMU, ERBB2, RTN4R, ZNF843, LINC02550, ETFRF1, RBBP8, AC004801.6, NSMCE1-DT, KRABD2, GSAP, ENSG00000236717, FAM151B-DT, LOC100506235, NTPCR, ZNF569,
ENSG00000275800, TBC1D31, RNU6-1, RHOH, PROM1, DEK, AC119424.1, FBXL3, ZNF658, AC087257.1, SH3BP5L, DNAJC9-AS1, ACAD9, ZNF320, ZNF506, AL157414.2, PRMT1, MFAP5, AP001972.2, SKP1, TDH-AS1, AP001363.2, ENSG00000279677, LINC02201, GPATCH8,
IGLV3-19, SALL4, NUP188, AC005324.5, LINC02371, PIF1, LINC03143, H2AZ2, ENSG00000280129, KDM1B, UBLCP1, CEP120, ENSG00000279128, HAND2, SAMMSON, AC020934.2, SRRM2-AS1, LINC03053, NAT16, CLVS1, CPSF4L, MXD1, IFT56, MPV17, MYCNUT,
MRPS22, SRGAP1, AP005264.4, ENSG00000259239, CDK2AP2, DBH, ENSG00000271335, PDRG1, TMEM242, P2RX7, HMGCS1, PPP1R35, AC002401.1, SDC4, SLC18B1, CX3CL1, NAAA, KBTBD4, TIMELESS, VSIG10L, TMCO6, TSNAXIP1, ABCA15P, CELF4, TBCC,
GSTM4, TMCC1, CARMIL3, LOC102723324, UNC79, ENSG00000279725, SLC9A2, SIAH1, PAFAH1B1, ENSG00000255045, ENSG00000254348, CACFD1, ECHDC1, NSMCE4A, CYP2W1, SMIM7, ENSG00000224301, AC243571.2, UGT1A6, C1QA, CYP39A1, COPRS, ENSG00000140650, RNASE7, ENSG00000275860,
RAC1P7, SLC49A4, ASB9, TJAP1, MIR199A1, RMP24, ENSG00000271200, SEMA3E, AP001922.3, OR7E14P, PYGL, ABHD14A, ENSG00000233613, ARL1, C13orf46, AC005901.1, ENSG00000242849, LOC105377155, ORC4, SAR1B, LOC105370921, AFAP1, GUSBP11, TSNAX-DISC1, AC007731.3,
NUFIP2, SNORD15A, DMXL2, ZC3H13, ENSG00000256073, TRAK1, ENSG00000260537, ENSG00000227438, CTTN, IL4R, CPAMD8, ENSG00000264538, OTUD6B, ENSG00000274086, MIR548H2, TMEM121B, ZNFX1, LIMA1, ENSG00000230690, LOC124906712, CLIC1, PABPC1, PARP9, PIK3IP1, SMAD6,
ST20, ABO, ENSG00000259498, CCDC86, RAB3B, GSR, MRPL16, LOC101928994, ENSG00000204011, MAP1LC3B2, AKAP1, SLC6A3, PCNX3, RPS20P17, BMS1P4-AGAP5, TMEM234, OTUD4, SELENOOLP, KPNA6, AL138963.4, CCDC192, LOC105374971, GNG7, GEMIN6, KLHL6-AS1,
ZNF292, NR1D2, CNGA4, TMPRSS9, CEND1, ZNF829, PRMT7, AP5S1, ENO4, COG8, EFCAB6-DT, LAMP2, GLRX3, PICK1, ALKBH8, ENSG00000227110, PIEZO1, COL20A1, EIF3A, RNF213-AS1, ESYT1, AF127577.3, ENSG00000251322, GAPDH, ZNF587B,
KPNA2, GALNT7, FAF1, DIAPH1-AS1, GPT, FEZF2, VDR, AL136361.1, LOC100421257, SPRR2D, GSTA3, LIPT2-AS1, ENSG00000231715, DBP, EIF2S1, TTC7A, UBQLN4, SNX11, ANKRD20A5P, IRF9, RNU6-316P, HAR1B, DNALI1, MRPL28, PLCB4,
ADCY5, PARP3, NRXN2-AS1, INSIG1-DT, RN7SL684P, TMEM179B, BLMH, SRRD, CHCHD6, ENSG00000247199, ANXA11, EIF3D, RNU6-180P, AC021016.3, NPL, LINC00605, AC022182.1, IGHV3-57, ING2, WDR35, FAM20B, LOC105370792, WAPL-DT, CEP44, KDR,
FGF13-AS1, SNTG1, ENSG00000258288, SNHG15, PLPP6, TAF1D, LOC283683, SEZ6L2, FLVCR2-AS1, PNMA1, SLC5A3, ENG, MIR5708, LINC02098, EXOC8, LINC00989, AC004771.4, KLHL32, COPG2, TAFA4, ENSG00000248925, GPRC5D-AS1, RIPK2, STK32C, PAX4,
ENSG00000274977, LRRC4, KLF4, ZER1, ACSF2, ULBP1, MIR4634, ENSG00000257052, ENSG00000225510, KIAA1191, PRDM2, KAZALD1-DT, ENSG00000244879, PPP1R3D, ZBTB16, NUDT9, APOBEC3B, ZNF691, SLC26A9, SOX12, SARM1, XNDC1N, ENSG00000272562, CD109, MMP17,
SYNPO2L, UNC5CL, VWDE, EMC10, MIR1207, AGBL1-AS1, IKBKB-DT, ENSG00000230910, HES7, RTP3, IGBP1, RNPEPL1, PCGEM1, CLINT1, RHPN1, UBE2E3, STARD10, RNU6-9, AC009511.2, HIF1A-AS3, ENSG00000267519, R3HDM1, ENSG00000256913, SIRT4, ENSG00000255254,
ENSG00000214559, HYCC2, TRIM6, ENSG00000224358, FAM43B, SLITRK6, XRCC2, RNA5SP501, LNCOG, ENSG00000273724, FAM25A, ENSG00000228791, UBA6-DT, MXD3, STOM, RNASEH2B, GET1, AC131210.1, ENSG00000224836, ENSG00000283529, PKN1, GPR137C, ENSG00000276185, ARHGAP11B-DT, RN7SL519P,
ENSG00000267334, CFAP20DC, NRF1, QDPR, EOLA2, CSRNP1, ENSG00000282413, VWA5A, CDK5RAP2, GYPC, ENSG00000254966, NMNAT3, SLC35D1, SPTBN4, RNU6-1309P, CIMAP1B, AQP2, FAM168B, CNN2, SLC17A7, APH1A, RN7SL665P, LOC730338, OLFM2, SPNS2,
WDR82, AGPAT1, AC008413.2, SPPL2B, TRAJ3, ENSG00000237166, ZNF32, EVPL, APC, DHCR7, PNPLA3, SIKE1, TAF6L, SMARCB1, GRIK4, CRYM, ENSG00000179277, AC061961.1, RAB30, MICU2, SLC41A2, ARPC1B, SCARNA17, NKD2, NICN1,
ZNF469, BMPR2, C2orf15, PMAIP1, ADAM22, ENSG00000233720, TRIM2, AC245041.2, CAMSAP1, RAD23A, MIR3646, RPL8, LINC02243, ENSG00000231933, MIR6165, ENSG00000262879, BAZ2A, MYCBP2-AS1, CLDN10, PKMP3, ZNHIT3, ENSG00000273674, AL137220.1, ICAM1, MROH7,
PELO, ENSG00000283411, AC147067.1, AACS, SH2B2, ENSG00000261395, POLL, SLC25A26, FMNL1-AS1, ENSG00000225302, PCSK1N, PRR4, AC009088.2, KYAT1, NHLRC2, ENSG00000255236, IQCK-AS1, ENSG00000270419, OC90, PIANP, DRC9, H2AC8, LINC01682, DAPL1, PPP2R2C,
PSME3, SSH3, PHF19, TADA2B, DDX10, TFAP2A, ARL11, AP3S2, POLG, CHAF1B, ENSG00000234721, CPPED1, ZNF79, SEPTIN7P11, TRGV1, ENSG00000233737, AC017116.1, LOC124900229, AC015849.2, MYOT, HTATIP2, ENSG00000273062, TMEM39B, KLHL2, SRP54,
MCM8, TSPAN6, ENSG00000269749, RPS27A, LINC01779, TNFSF12, RECQL, PRDM15, TULP4, ARHGEF33, LINC02800, KIAA0825, ENSG00000248993, MIR5700, MFSD2A, ALPP, SAP18P1, AL008733.1, AC015967.1, AL355490.2, EIF4EBP3, ENSG00000272714, ZNF235, TSC22D1, KHNYN,
SPATA2L, DDX54, TAF1B, NTRAS, ERP27, FOXF2, RNVU1-22, AC104985.2, PTGR1, PRR5-ARHGAP8, LHX1, MT-TN, AL359752.1, ENSG00000228420, RPS6KB2, GALNT2, ELK3, PDS5B, AHCY, NOG, ZBTB7C, SOS1, MTF1, SDAD1, H4C8,
C3orf80, ANKRD1, CXXC4-AS1, ENSG00000279842, PSMD6-AS1, DFFB, H2BC4, ENSG00000267150, AL512604.3, BAX, TMEM52B, AKAP2, LOC124900476, C2-AS1, EIF2A, FAM13B, PIGM, BSX, AC064805.1, ENSG00000255669, TCEA2, RNU7-4P, LINC02226, ANKRD10, CALCOCO1,
MIR4434, ENSG00000257433, LOC101926907, TMEM191C, POLK, TLE1, YWHAH, NCOA5, CALHM3, IMMT, CHRM4, FMN1, FAS, AP001172.1, ENSG00000275634, STK26, CEP162, CACNB1, TTLL9, CDHR4, AMER3, NAPA, NR0B1, AC011891.2, TYW5,
METTL23, ZNF213-AS1, AC013726.1, STAB1, H3C1, BABAM2-AS2, FLJ38576, ENSG00000261439, TXNL1, CCT6B, MIMT1, SLC48A1, ENSG00000234535, AL161640.1, C6orf120, ENSG00000243864, SORCS2, MAP3K7CL, RARRES1, ZBTB17, AC091849.2, ENSG00000232789, AAMDC, LINC01399, CHD5,
ADPGK, PDE8A, SLC6A4, MMGT1, UNC5C, RNU6-87P, EFHD1, COX6CP18, CD9, RRP12, HMCN1, RSRC1, ENSG00000260778, DNASE1L2, DPYSL4, NBPF3, PDE3B, GNPDA1, ENSG00000242602, ENSG00000269107, AK6, GPR17, LRPAP1, DNAJC28, PLEKHF1,
IRAK2, SPIN3, FMO5, KCNK6, ENSG00000240063, AL139241.1, KLK15, KLF5, CRIM1-DT, CHAC2, LRRC32, SLC2A9, HACD3, VTI1B, LRRC8C-DT, PITPNA-AS1, TRAJ29, LINGO1-AS2, HNRNPA2B1, NEMP2, ENSG00000259132, DNAH2, SNTG2, ENSG00000280032, ENSG00000277460,
AL356019.2, IRX6, C10orf95, CDH8, MIR324, RNASET2, SERINC1, AP001005.3, ENSG00000283563, NECTIN2, RPL9P24, NEMP1, AP3B2, GUCY1A1, AC025946.1, FGF4, DENND10, CDK20, PKP1, PRDM14, ENSG00000233246, ENSG00000273167, PLBD1-AS1, GPR6, PMP22,
NIPAL1, SLC16A14P1, NFKBID, TAF5L, RAP2C, PRDX5, MRPS30-DT, ENSG00000276229, COA7, ZNF485, CST2, PRICKLE3, CCM2, AC009063.3, PERP, AKAP11, LINC00642, AL513314.1, ENSG00000267191, GTPBP2, PXYLP1, SWT1, HBEGF, Z82244.2, PEPD,
PTGES3L, LIX1L, ZFHX4, ALG13, ENSG00000225832, TRGV2, SPDL1, DCDC2, LOC124900380, ENSG00000250770, H2AC15, SOX2, ENSG00000237021, SCAANT1, HTR5A, LLPH, ENSG00000261130, LINC02572, AC092431.1, RASL12, RC3H1, SDE2, CTHRC1, AC097724.1, ENSG00000231468,
AC022784.2, FTX, PIK3R1, RNU12, SCARB1, ASB13, AC104695.4, IL17B, UBE2Q1, TRAPPC2B, MANBA, TRPM4, OXA1L-DT, SENP6, ENSG00000203414, ENSG00000283189, MAMSTR, KCNC4-DT, PGD, DGKD, NT5E, TCL1B, HBA1, H2AC21, ENSG00000280022,
MOV10L1, AL049597.2, RIMKLA, ENSG00000255595, ENSG00000259370, BCL2L12, ENSG00000228288, CSTF3-DT, MSL1, ANTKMT, SCIRT, SFMBT2, RN7SL633P, PHOSPHO1, ATG3, ENSG00000279040, NUDCD1, KATNAL1, ZBTB34, ALG14, BAHCC1, FKBP3, BNIP3P1, BABAM2, SRRM3,
USP28, TRIM23, MYO9B, ENSG00000232352, LINC02363, IL20, WDR13, AVPR1A, UTP18, ENSG00000232065, ENSG00000215067, ENDOD1, FCRLB, SLC51B, MIR634, INSIG1, AL392046.1, RMDN3, LRRC58, KRTCAP2, EMD, NEDD8, RAC3, ZNF586, SIN3B,
TXNDC15, NT5M, FAM3A, RPL26L1, CNOT12, AC027088.2, NPR3, SNORD3J, GNS, AL080276.2, C10orf88B, MZF1, UQCC6, AC044839.3, B3GNT7, SDHAF1, ARHGEF9, MIR148A, YIPF5, OLFML1, HDGF, TATDN1, CHRNA6, CYP26C1, SESTD1,
ELOF1, CCDC102A, ENSG00000279140, SEMA4F, DGKZ, RING1, ENSG00000215034, MAPK15, ENSG00000239218, PLK4, CU104787.1, SACK1B, FRG1, CYP2S1, GOT1L1, TPRG1, AL596094.1, OXCT1, ENSG00000282870, AC073842.2, LOC105369167, POPDC1-AS1, AC006449.1, SHMT1, CPN2,
FTL, LARP4B-DT, H2AC17, SCAND3-AS1, TEPSIN, LRRC10B, RECK, TRMT9B, ENSG00000238018, ENSG00000249129, AL133260.2, TRPM7, ENSG00000230385, POLR3E, ENSG00000283251, ENSG00000255899, AL392023.1, SMAD5, FBP1, VAV2, CNGA3, AC011595.2, CDC14A, PRKN, ZNF709,
MINPP1, AC005972.1, HABP2, ENSG00000226419, LNCOC1, KLHL11, ZDHHC7, ENSG00000280890, CTLA4, RPL5, MLLT10, ENSG00000251334, ENSG00000253555, AC119427.1, TRAK2, ATP2A2, GPR20, ADAD2, TSSK6, TNFRSF12A, EPB41L3, PHIP, ZP1, COCH, SLC39A2,
TEX48, TLX1, AP000942.2, CPVL, MIRLET7I, SLC35F5, ENSG00000279048, ASB15-AS1, HAS1, ABHD6, NFYB, KLF7, PODXL, TTC14-DT, PGM2L1, EIF1AX, AC023946.1, RNU6-728P, CAPN1-AS1, TSPEAR, RAET1L, RRP7BP, SAP30BP-AS1, SEC24B-AS1, PIK3R4,
TNFSF13, ENSG00000243022, WNT3, NAA15, SMG6, SNHG33, OAS1, ZNF674, NSG2, GOLGA4, LUC7L3, TLCD5, COA4, AC112220.2, NME3, NYNRIN, NDUFB2, AC104123.1, AL445309.1, NDUFV1-DT, AC096536.2, TPD52L2, KANSL3, NHP2, ENSG00000277447,
LRRC63, ENSG00000280137, DES, EQTN, BPIFB4, MLKL, GTF2A1-AS1, RASAL2-AS1, AC009054.1, SLC35A2, NUP98, MYO1G, HELQ, CAPN3, MIR1238, CDK8, PHACTR1, PPARGC1B, TDRP, WNT6, LONRF2P1, DIPK1C, EXOC3, TDP2, TRIM35,
SP110, RASSF3-AS1, TRABD-AS1, ENSG00000279689, AC005779.2, ENSG00000263620, ENSG00000282988, CDC42EP1, CDYL2, PLD5, RESF1, MRPL52, AANAT, ENSG00000266155, ENSG00000280406, UCHL1, ZNF827, ENSG00000255318, ACTB, MCM10, AC087521.3, ZNF25-DT, SF3B2, NTNG1, TMEM135,
WNT10A, HERC4, DCN, ENSG00000227376, APIP, ZDHHC8, TBX19, ENSG00000237301, WFDC5, RN7SL622P, ALDH3A2, CDHR2, APLN, PLP1, AASS, CDR2-DT, ENSG00000279412, HTRA1, E2F2, TENT5A, LINC02731, LINC01018, CREB3, SFRP1, IFT38,
MTA3, CENPN, YJU2B, AC024132.2, GPATCH3, CDC20, ENSG00000273270, VASN, ATP5F1D, EEF1AKMT3, RTL5, SLC9B2, ENSG00000205360, ZXDC, GLS2, IP6K2, MPZL1, TSPYL4, ENSG00000260735, PELP1, ADGRF5, AC010536.3, ATP6V0D2, POR, EYA3,
GAD1, ENSG00000280264, ENO3, CHIAP1, AC008543.5, LINC02251, TGILR, OTOP2, ADAMTS7P4, MTO1, INPPL1, MIR584, AC013356.3, ENSG00000228293, ENSG00000260156, ZNF443, ENSG00000228056, CCN2, C11orf91, PGGHG, HERPUD2, LOC105375614, CCDC175, PSORS1C2, RASA2,
GALNT17, RPL10P15, ADAMTS18, PRSS41, AC087292.1, UPRT, GRHL2-DT, HPSE2, N4BP3, LINC00327, CLDN20, CMAS, RNA5SP47, THEM6, SLC26A5, MATCAP2, LINC01825, SLC9A3-OT1, PEF1, SIX3-AS1, POU2F3, GPATCH4, AL158835.2, PDZD9, EIF4E3,
AP000640.1, NMD3, PIK3AP1, GPR137, AC102953.2, SPTSSB, DGKG, POU3F2, Z82196.1, RNF157, ANXA8, AC008608.2, OSBPL3, FAIM2, GIPC2, GPT2, JAGN1, ENSG00000280412, DDHD1, CCDC74B, ENSG00000120709, ANKHD1-DT, ZMAT4, LINC01252, AL512598.1,
HSPA4, S100A5, APLF, OARD1, LINC02764, RASAL1, APC2, SPECC1L-ADORA2A, MIR3199-2, TMX2-CTNND1, CAPN13, DMD, P4HTM, TCF4, KLRC2, DHX8, ABCD1, AC005632.3, MIR194-2HG, MEIOB, BLOC1S6, LINC02356, PVR, ASNSD1, VAV3,
AC007923.4, MAP4K3, ROR2, SPINDOC, HAUS1, CALU, RABGAP1L, CSTB, ENSG00000188223, LINC00479, TTC29, ELP2, WNK2, ERVH48-1, CNKSR1, BRICD5, RPL18AP5, AC073878.2, AC123595.2, CALML6, ZNF432, PPFIA2, LINC02730, ACTRT3, LINC00237,
PIK3CA, LOC124904806, MDFIC, C21orf58, ENSG00000120341, AC013553.3, TXNRD3, ENSG00000213082, ELMO3, SKIC8, SPEF2, AC016526.4, CREBRF, LINC03062, ENSG00000226386, ZNF814, TIAM1, FXN, ANKS1B, NOX4, EPHA5-AS1, TAGLN2, DYNC2LI1, ENSG00000279068, HCG27,
HIRIP3, LCN12, HYI-AS1, SKIDA1, DERL1, IL6, ARSB, NEK11, SLC30A9, KAT2B, RN7SKP134, MED16, KCNH2, ZDHHC9, TRIM52, ZNF441, CLK1, ETV2, AC106820.3, CDK7, CROCC2, SMIM19, TAOK1, GRPEL2, ENSG00000188365,
THUMPD3, AC211476.2, MAMLD1, AC008957.3, GOLPH3, ENSG00000205579, MRPL39, RBM27-POU4F3, NPY5R, LINC01586, ENSG00000232059, LIN37, RIOX2, MIA, AL157938.2, RNA5S13, KDM2B, STARD13, NOP58, ACOT4, LCEP1, ARHGAP29-AS1, CMTR1, DPM3, HCG25,
STIMATE, SEC14L4, PAX7, TM2D1, PPFIBP1, TNFRSF1A, UTP11, DNAAF1, SH3BP2, ZNF385C, SCN4B, ENSG00000272662, KRT7-AS, ATP6V0A4, VPS33B, MORF4L2, NUAK1, TMEM161B, MMP2, GLIS1, FLVCR1-DT, ENSG00000254271, SAP18, AL137071.1, LOC105371559,
LINC02843, ENSG00000241990, CLDN15, ZDHHC11B, ENSG00000279698, MCM6, ENSG00000275675, ENSG00000245385, ENSG00000254791, ZNF17, RN7SKP175, DDIT4L-AS1, CAMK2D, NEK3, RASSF5, LINC01426, CLEC4G, LINC00964, LTA, CPEB3, CIITA, TEX53, SERPINB6, AC254633.1, AC007993.2,
PISD, LOC100287290, TSPAN2, CTDSP1, STX8, ARHGAP11A, RNASEH2A, PYCR2, C11orf52, CIT, ENSG00000242154, MTHFD2L, ENSG00000238221, DLEC1P1, PRAMENP, ENSG00000215464, NECTIN4, EXD3, MGAT4A, RNU6-774P, TUBG1, UNC5B, NAGS, FMO4, IFT43,
RPLP1, AL139193.1, MEST, RPA2, CLDND1-AS1, THBS2, CD40, SLC67A2, EN1, CSAD, ADCY2, PSMA7, TRIM65, ENSG00000248334, GATA2, ZSWIM6, AC020765.2, MTA1-DT, ENSG00000231926, STIM1, ENSG00000259467, ZNF205, KIF23, GBP2, RRP15,
CCDC140, AC009720.1, CLCA2, NPRL2, HSD17B12, C1orf116, FGF21, LRRC8E, ARSI, AL445430.2, LINC02981, EFCAB11, SELENOM, FGF20, ENSG00000266673, MT-TL2, SLC25A28, WASHC3, ENSG00000264644, SSPN, ALS2CL, CD59, SSUH2, MARCHF9, DPY19L2P2,
B3GNT5, PROCA1, PLCB2, ENSG00000257830, AP006547.1, CMTM6, LPIN3, AL356580.1, BCL2L14, ENSG00000266501, ITGA7, PLEKHG3, SNAI2, KATNB1, TAF2, CCDC121, DLG5, RPL12, AC026355.3, SEZ6, FAM47E, EML2-AS1, TMPO-AS1, ENSG00000278822, ZC2HC1C,
DNASE1, TTC24, PAK4, MYO7A, TMEM47, SLC39A7, ENSG00000261437, ARID3C, SMIM45, KANK3, ENSG00000253817, BOLA1, TRMT10C, TMEM218, MAG, AL357833.1, BEX5, BRI3, GABRA6, ARFGAP2, ENTPD6, GTF2A1, ENSG00000268750, PLCD3, TBCD,
EEF1B2, CSGALNACT2-DT, RCOR3, ZNF718, CRISPLD1, LOC124902769, COL6A2, SLC30A5, ENSG00000270896, SH3BP1, BMPER, RGS20, ICA1L, AL163953.1, KLHL13, CDCA7, EGR1, ABHD2, ZNF487, MIR138-1, MYO1A, C3orf62, PGAM1P3, NKX3-1, ENSG00000233225,
CCDC186, CT45A10, TAMM41, LOC102724135, AC005920.3, SCAF11, MICOS10-DT, ABRACL, GORAB-AS1, BAIAP2L1, COL13A1, SIX2, LRRC42, GTPBP8, CNN1, MKX, MRPL46, MARCHF8, RGS7, PRICKLE1, BOD1L1, NDUFS8, RBM26-AS1, ELOC, UBE2F-SCLY,
PREPL, AMER1, IER3, NRXN3, TNFRSF25, INMT, SLC14A1, LPXN, AC100835.1, ALDH1A2, CAMKV, CTTNBP2, ENSG00000261574, HECTD3, PSMB2, RNA5SP442, ENSG00000253242, ENSG00000269737, AL008635.1, ENSG00000254027, AC079834.2, COL2A1, ENSG00000273658, RBM48, ZBTB11-AS1,
DEGS1, FAM222B, TRIM58, ST6GALNAC1, ENSG00000260565, AP005264.1, VILL, GLRA1, LCAT, RARRES2P6, SNORD115-16, AC063977.6, ART5, CCNC, ENSG00000282996, STAT6, ENSG00000279753, PGAP6, ZFYVE21, CD24, WRN, LY6H, MROH1, FGF12-AS1, ZNF584,
ANKRD63, SENP8, ENSG00000246323, AC233701.1, COL25A1-DT, BANP, AC008738.1, TOMM6, CHODL, CNNM4, AC012081.1, PRDX2, GMPSP1, ENSG00000231802, RET, DNAH11, PCBP3, RNU6-1234P, CALCP, HTRA3, SORCS3, RAB3D, LOC102546299, MTRFR, TRIM56,
FLVCR1, GTF2F1, LOC105373346, GLT8D2, UCN2, DMXL1, HEY2-AS1, AGR2, ENSG00000224988, DUSP4, LETMD1, GFM2, EPB41L2, LRRC61, CSMD3, CD320, RNU4ATAC, RAD54B, ENSG00000267475, HM13-IT1, ENSG00000257355, AL513211.1, TARDBP, VEGFC, THSD7B,
ZPLD2P, TMEM123-DT, ZMAT2, ENSG00000230834, AF186192.3, ENSG00000257489, CORO7, GATAD2A, ZFPM1, STYK1, TNNI2, LOC105371279, TOMM6P1, TPR, STX3, ENSG00000273112, ANKZF1, DPYD, UTP14A, SH3PXD2A, TCF7, ZNF491, ACVR1B, MACROH2A2, ELF1,
CREBBP, RPL26, SNAP47, PARP12, METTL4, C19orf53, NRIP1, ZFP42, AC011933.2, ENSG00000229616, KRT78, LOC107986277, PRMT2IP, RNU7-74P, AGBL5-AS1, CHRAC1, AC008115.1, ENSG00000272762, ENSG00000230372, CLOCK, PRPF40B, RAB25, MFGE8, CEP20, BLTP3A,
TEAD1, DAZAP2, SUMO1, HDAC9, HMGA2-AS1, TNNT2, MFSD6L, AL451042.1, SMIM10L1, ENSG00000270876, AK9, AC245014.3, PRANCR, ABRAXAS1, AL133410.1, GGT1, ENSG00000253428, COMMD7, SOWAHC, LINC00652, LRRC15, AC026954.3, ENSG00000280362, ELAVL1, LLPH-DT,
MUC20, TGFBR3L, LOC389602, ENSG00000229652, GOT2, ENSG00000224043, RAB1A, LINC01605, CRIP1, AC093072.1, SNORA3A, CENPB, RGS4, AC108142.1, TMEM268, MARCHF6-DT, PLXNA2, SP3, MYOM2, NNT, RMND5B, CLSPN, THY1, C8orf33, TRIM17,
AC018529.1, MRPL17, ATXN2L, AC026124.2, ACACA, CXXC1, TMEM229A, ZNF628, ENSG00000231808, DDC, LTC4S, DYNLT3, LINC00662, DUBR, GRID1, EFNA3, CDK17, PYCARD-AS1, UNC45A, RUNX3, LGALS7B, ENSG00000197692, FGF12-AS2, RALGDS, LYAR,
C7orf57, RNU6-609P, MAP3K4-AS1, SWI5, CHRNA7, INGX, SH3RF1, ENSG00000239559, ZNF23, MARS2, MIR7157, AC121757.1, CENPK, DSTN, LINC01550, MGAT5B, PAPSS1, BORCS5, EFNA2, HADHA, ENSG00000258677, PRR25, LIFR-AS1, CFAP298, CYP46A1,
ENSG00000257878, YPEL2, HIGD1A, MBD1, ENSG00000243531, AC100778.3, NACAD, TFPI, AC022613.2, AC010531.7, THAP5, IRAK1, H2AJ, ENSG00000230530, UXT-AS1, PITX1-AS1, LINC00917, GPI, ADORA2B, LAMTOR5-AS1, PFKP, ANTXR1, SLC31A2, TFAP2C, PI3,
ENSG00000267312, CACNB2, GRAP2, RNA5SP371, SIPA1L2, ENSG00000260240, MED6, ENSG00000225675, CCDC134, MIR200B, ARMH4, NEAT1, ATP2C2, FKBP4, GTF2H1, RSBN1L, YPEL5, CCDC149, MALT1-AS1, AC025465.2, RPS18, ZNF343, ENSG00000258704, ENSG00000243802, KCNQ2,
AC015853.2, ARPC1A, ATP7A, AC015878.2, LHX4, TMEM26-AS1, ENSG00000257137, RFX5, CHD4, FOLR1, SOBP, AC099786.1, TCEAL4, POTEF, TPBG, ENSG00000251161, FUNDC1, AC015936.2, PRODHLP, TMEM256, PDE4A, CCSAP, NIM1K, ENSG00000268744, SCARF1,
UNC5D, PNO1, OPRK1, RABGAP1, MBNL2, LINC01635, ENSG00000203307, POLE4, GHDC, PIRAT1, WASH3P, FAM86MP, TWIST1, SHPK, NEK9, RFC5, SMOX, MAPK9-DT, PIP5K1B, ZNF366, UNG, NIT1, ATP6V1G1, ENSG00000229595, LINC01128,
UBR4, CFAP144P1, AC023669.1, ITGA9-AS1, ENSG00000263917, AL138762.1, CATIP, ENSG00000279799, SWSAP1, VKORC1L1, L3MBTL3, HSPA6, GRIN3B, KIF21A, THOC5, ENSG00000270549, ZNF101, DNAJA4, AC008443.3, RPL34P22, MTMR2, ENSG00000277444, NISCH, ENSG00000264714, DOC2B,
NLRP7, ACADSB, AC022113.1, ENSG00000241907, SYT8, AL109811.1, CHST3, PDE1C, TRIM37, CDK16, PABPC4, RNPEP, USP10, RPH3A, HOXD12, ALG1L9P, C10orf71, LIN28A, TSSK1B, SCARNA21, DHRS9, PPIB, CTH, MIR648, COPS6,
PTPMT1, LINC01914, AL445223.1, AL031768.1, CD34, ENSG00000270177, WDPCP, ENSG00000273049, BTF3, IMPDH1, YIF1B, ADORA2A-AS1, CSNK2A2, CALR, TMEM8B, ENSG00000242520, MIR365A, CHDH, MIR512-1, ENSG00000228323, CENPL, IFNGR2, GATA6, MIR6891, MEGF10,
ENSG00000235021, ELL2, SCARB2, ENSG00000214106, MISP3, ENSG00000183586, GLRX5, EPN2-AS1, AC021739.2, ENSG00000188086, TCEA1, AL133346.1, LONRF1, SPACA5, CBLN1, ZNF660, ENSG00000244361, LOC105370787, CTNNA3, LINC02453, AC116351.2, BDH1, LINC02352, FEM1A, KCND2,
RSRC2, USP39, AC008825.1, AGTR1, STRN, ANKHD1, MEIOSIN, TSR3, RNF225, MINK1, IKZF3, ENSG00000268163, TMEM11-DT, SLC25A39P2, AC010223.1, ZNF471, MIF, DSCAML1, PPOX, COL1A2, ENSG00000279650, CCNYL2, CCDC24, PRORP, MIR635,
ENSG00000226193, CLSTN2, BSCL2, SHB, LMNB1, ENSG00000224094, ENSG00000261215, RPS10, ZNF484, ZNF425, LTBP1, ENSG00000226843, COL17A1, EDN1, ZC3H6, DRD2, AC008686.1, NIPSNAP3B, RPS6KL1, ENSG00000259053, ZNF771, CUL7, IGLJ5, FOXQ1, ENSG00000233008,
RANGRF, NINJ2, THAP7, TTC32, ATP6V0A2, ENSG00000213228, ARMCX4, ZNF468, C9orf43, ENSG00000282922, SYNGR1, DEPDC5, ENSG00000254105, ENSG00000236255, SEC13, APOC3, NDUFA5, PLAG1, ASB8, PTEN, LGI2, ENSG00000229015, ZFP3, ENSG00000233825, C19orf48P,
NPTX1, CR1L, CD101-AS1, SEMA5A, ZSCAN5A, PTPRVP, DYNLRB2, ENSG00000225712, ENSG00000220412, FAM167A, TANC2, ENSG00000270562, TMEM102, GDPD5, MDGA1, KLHL27, REN, ENSG00000258082, GDE1, ENSG00000279073, GCLC, DNAJA4-DT, FAM50B, KIAA1614, BARHL1,
ALG6, HNRNPLL, SIPA1L3, ENSG00000272459, SGPL1, SAAL1, GGTLC4P, CELF1, ENSG00000267282, CRYAB, GRB7, MRFAP1L2, THPO, ENSG00000197099, AL020994.1, CLEC3A, MBOAT2, USP34, ENSG00000275029, SEPHS1P6, STIMATE-MUSTN1, ZNF438, ZC3H18, DKK1, PEX11A,
ENSG00000223509, ACD, MAP7D3, NPB, ENSG00000283472, GFPT2, ADAT2, RDH11, PACS1, SHC2, TOPAZ1, FBXL19, PMPCA, FAM3C, SPRY4, PAQR4, CFAP119, CEACAM16, HROB, BCKDHB, AC079414.3, GRIP1, TUBB4A, RIPOR2, ENSG00000246263,
PHF12, ENSG00000233483, SNHG31, PLAA, TNF, LINC02897, ENSG00000213126, HERPUD1, MAPKAPK2, AC118553.1, LINC01549, NOA1, DDAH1, KAT6B, PCDHAC2, TEX29, NRG2, NXF1, AL118558.3, AL390066.1, ANAPC1, ZNF354C, N4BP2, LOC117779438, ENSG00000236269,
RTCB, TROAP, PNMA2, COX7B, GPR4, RPA3, NTN4, UBE2D4, LINC00967, MDM4, SORBS1, FABP6, AC040914.1, DGCR8, VTN, TMEM260, ZKSCAN1, C16orf89, MICOS10, DRG1, MKS1, AC012615.1, ENSG00000272663, MTSS2, ENSG00000227758,
ENSG00000267299, STRA8, KPNB1, ZNF143-AS1, ENSG00000219604, PSMD3, NXT1, RPL18AP15, MT-TE, MCOLN2, ENSG00000279691, ZKSCAN8, ENSG00000261431, SFXN5, VPS18, ENSG00000260526, CAPN10, APLP2, ENSG00000188459, MROH8, RAB42, ENSG00000249378, ADAMTS4, RNA5SP440, CA10,
SCGB2A2, TMPRSS13, ENSG00000271784, SLC25A14, ENSG00000268564, CDK5R1, ENSG00000258128, SEPTIN12, ENSG00000248517, TOX, ENSG00000224933, LOC112268270, HOXB2, RCC2-AS1, TSLIG3C, CTNNA1-AS1, LINC02875, RN7SL585P, ENSG00000258186, ENSG00000270299, MTMR12, INPP4A, ENSG00000248121, GATA4, RNU6-897P,
AC011466.1, ATP23, UBE2L3, AL691432.2, PPP1R8, FRAT2, PDLIM7, IFT80, SLC43A3, LARP1B, TM4SF18-AS1, ENSG00000268230, AL031848.2, SYTL1, COL27A1, UBE2Q2, MIP, ENSG00000226747, SLCO1A2, BYSL, LHX6, TMEM45B, ENSG00000259702, LCN8, ENSG00000203709,
ENSG00000267952, TLR9, TRMT10BP1, AL121944.1, SLC35E2B, ZNF805, ANTXRL, MFNG, CSRP1, MPHOSPH10, FLRT2, TMEM106C, ATG2A, RFX2, DICER1, ENSG00000205622, SLC6A15, EFNA5, L29074.1, ZNF35, SSTR2, ENSG00000269859, FNDC7, CAB39, ENSG00000257327,
TMEM9, ENSG00000272442, ENSG00000274605, OSCP1, ENSG00000279154, TSC2, ATP8B2, MIDEAS-AS1, SMIM2-AS1, MAP2K5-DT, CP, ANXA6, GNB1L, AC097532.2, ST14, ENSG00000235079, ENSG00000277324, ENSG00000236187, SERPINA1, ENSG00000204003, SNX10-AS1, KBTBD11-OT1, CT66, TIPRL, WDR62,
TRAM2-AS1, ZNF629, RN7SL108P, RETN, LOC101929473, OPHN1, NDUFA7, RABGAP1L-DT, POF1B, ITGA9, LINC02614, OCLN, BICD1, PPM1K, CIBAR1, ARRB2, ZGRF1, CYB5B, TMEM144, AC008764.6, MINAR1, TMEM42, EAF2, AC114489.1, GAD2,
FAM53B, LOC388282, RNA5SP390, CFAP20, NCSTN, PIGS, CATIP-AS1, PLEKHG1, MAK, FOXJ3, SHANK2-AS3, SOX21, ZNF251, SMU1, MIATNB, RNA5SP158, FTCDNL1, AC105935.2, RNU6-1306P, DCDC2B, CHKA, RIMOC1, WIPF1, FAIM, TRIP11,
PHOSPHO2, DEPTOR, IMPDH2, CARMIL2, B2M, NECAB3, AKR1E2, ENSG00000283390, CCR1, SZT2, TSPAN33, ENSG00000228015, NXNL2, MT-TC, NUP85, ENSG00000272853, MIR6784, DPP10, LINC01038, AL121917.2, AMBP, ARPC4, DNAJC11, ZNF436, LINC00933,
LNPEP, AC016738.1, HTR2C, LOC100128093, SP5, AC009654.1, ENSG00000213409, MIR4300HG, CLMN, ACP6, ZNF697, MIR5189, MIR4322, PTMS, AC106874.1, TMEM25, ENSG00000283299, ENSG00000237530, ENSG00000236867, AC242426.3, CARD10, CRTAP, FOXK2, ZNF263, SLC12A2,
ZFHX3-AS1, SLC9A8, CTR9, XTBD1, ENSG00000267245, GRHPR, DLGAP1-AS6, MIR17HG, AP003774.1, STOML1, ODAD1, KRT14, HID1, ATP8B1, ACOT13, MIR4252, TIGD4, TGFB3, CCDC122, LINC00173, ADGRG1, LRRC8C, SETDB2, MRPS34, WDR26,
AC011990.1, MIR4767, LINC02609, HHIP, CD164, ENSG00000218586, RETREG3, ENSG00000231294, BCL6, SLCO4A1, BTG2-DT, RPS15P7, ENSG00000251184, SMC3, TBC1D10C, ENSG00000198211, OR4G3P, AC079447.1, IGFL4, COG4, LMBR1, ZNF83, FOLH1, AMZ1, NDFIP1
